Organism: Mus musculus
Source: MSigDB 2026.2.Mm, GO biological process

Members (144):
- Adam8 (a disintegrin and metallopeptidase domain 8)
- Anxa2 (annexin A2)
- Apc (APC, WNT signaling pathway regulator)
- Asxl2 (ASXL transcriptional regulator 2)
- Atp6ap1 (ATPase, H+ transporting, lysosomal accessory protein 1)
- Atraid (all-trans retinoic acid induced differentiation factor)
- Bbln (bublin coiled coil protein)
- Bmp2 (bone morphogenetic protein 2)
- Calca (calcitonin/calcitonin-related polypeptide, alpha)
- Calcr (calcitonin receptor)
- Car2
- Cartpt (CART prepropeptide)
- Ccl3 (C-C motif chemokine ligand 3)
- Ccl5 (C-C motif chemokine ligand 5)
- Ccl9 (C-C motif chemokine ligand 9)
- Ccn4 (cellular communication network factor 4)
- Ccr1 (C-C motif chemokine receptor 1)
- Ccr1l1 (C-C motif chemokine receptor 1 like 1)
- Ccser1 (coiled-coil serine rich 1)
- Cd109 (CD109 antigen)
- Cd300lf (CD300 molecule like family member F)
- Cd81 (CD81 antigen)
- Ceacam1 (CEA cell adhesion molecule 1)
- Cebpb (CCAAT/enhancer binding protein beta)
- Chuk (conserved helix-loop-helix ubiquitous kinase)
- Cldn18 (claudin 18)
- Clec2d (C-type lectin domain family 2, member d)
- Clec2g (C-type lectin domain family 2, member g)
- Clec2i (C-type lectin domain family 2, member i)
- Coro1c (coronin, actin binding protein 1C)
- Creb1 (cAMP responsive element binding protein 1)
- Csf1 (colony stimulating factor 1 (macrophage))
- Csf1r (colony stimulating factor 1 receptor)
- Ctnnb1 (catenin beta 1)
- Dcstamp (dendrocyte expressed seven transmembrane protein)
- Dlk1 (delta like non-canonical Notch ligand 1)
- Eeig1 (estrogen-induced osteoclastogenesis regulator 1)
- Efna2 (ephrin A2)
- Enpp1 (ectonucleotide pyrophosphatase/phosphodiesterase 1)
- Epha2 (Eph receptor A2)
- Erfe (erythroferrone)
- Esrra (estrogen related receptor, alpha)
- Fam20c (FAM20C, golgi associated secretory pathway kinase)
- Farp2 (FERM, RhoGEF and pleckstrin domain protein 2)
- Fbn1 (fibrillin 1)
- Fbxw7 (F-box and WD-40 domain protein 7)
- Fcer1g (Fc receptor, IgE, high affinity I, gamma polypeptide)
- Fgfr3 (fibroblast growth factor receptor 3)
- Fos (Fos proto-oncogene, AP-1 transcription factor subunit)
- Fosl2 (fos-like antigen 2)
- Foxp1 (forkhead box P1)
- Fshb (follicle stimulating hormone beta)
- Fshr (follicle stimulating hormone receptor)
- Fstl3 (follistatin-like 3)
- Gab2 (growth factor receptor bound protein 2-associated protein 2)
- Glo1 (glyoxalase 1)
- Gm12610 (predicted gene 12610)
- Gnas (GNAS complex locus)
- Gpc3 (glypican 3)
- Gpr137 (G protein-coupled receptor 137)
- Gpr137b (G protein-coupled receptor 137B)
- Gpr183 (G protein-coupled receptor 183)
- Gpr55 (G protein-coupled receptor 55)
- Gpr68 (G protein-coupled receptor 68)
- Gsk3b (glycogen synthase kinase 3 beta)
- Gulp1 (GULP, engulfment adaptor PTB domain containing 1)
- Gusb (glucuronidase, beta)
- Ifnb1 (interferon beta 1, fibroblast)
- Ifng (interferon gamma)
- Ift80 (intraflagellar transport 80)
- Igsf23 (immunoglobulin superfamily, member 23)
- Il12b (interleukin 12b)
- Il17a (interleukin 17A)
- Il20 (interleukin 20)
- Il23a (interleukin 23, alpha subunit p19)
- Il4 (interleukin 4)
- Inpp4b (inositol polyphosphate-4-phosphatase, type II)
- Inpp5d (inositol polyphosphate-5-phosphatase D)
- Ireb2 (iron responsive element binding protein 2)
- Itga9 (integrin alpha 9)
- Itgb1 (integrin beta 1 (fibronectin receptor beta))
- Junb (jun B proto-oncogene, AP-1 transcription factor subunit)
- Klf10 (Kruppel-like transcription factor 10)
- Lrrc17 (leucine rich repeat containing 17)
- Lrrk1 (leucine-rich repeat kinase 1)
- Ltf (lactotransferrin)
- Mafb (MAF bZIP transcription factor B)
- Mapk14 (mitogen-activated protein kinase 14)
- Mir25 (microRNA 25)
- Mitf (melanogenesis associated transcription factor)
- Mtor (mechanistic target of rapamycin kinase)
- Nedd9 (neural precursor cell expressed, developmentally down-regulated gene 9)
- Nf1 (neurofibromin 1)
- Nfatc1 (nuclear factor of activated T cells, cytoplasmic, calcineurin dependent 1)
- Nfix (nuclear factor I/X)
- Ninj1 (ninjurin 1)
- Notch2 (notch 2)
- Ocstamp (osteoclast stimulatory transmembrane protein)
- Oscar (osteoclast associated receptor)
- Ostm1 (osteopetrosis associated transmembrane protein 1)
- P2rx5 (purinergic receptor P2X, ligand-gated ion channel, 5)
- Pafah1b1 (platelet-activating factor acetylhydrolase, isoform 1b, subunit 1)
- Pias3 (protein inhibitor of activated STAT 3)
- Pik3r1 (phosphoinositide-3-kinase regulatory subunit 1)
- Pilrb1 (paired immunoglobin-like type 2 receptor beta 1)
- Pou4f1 (POU domain, class 4, transcription factor 1)
- Pou4f2 (POU domain, class 4, transcription factor 2)
- Ppargc1b (peroxisome proliferative activated receptor, gamma, coactivator 1 beta)
- Ppp3ca (protein phosphatase 3, catalytic subunit, alpha isoform)
- Prxl2a (peroxiredoxin like 2A)
- Rab44 (RAB44, member RAS oncogene family)
- Rassf2 (Ras association (RalGDS/AF-6) domain family member 2)
- Rptor (regulatory associated protein of MTOR, complex 1)
- Sbno2 (strawberry notch 2)
- Sfrp1 (secreted frizzled-related protein 1)
- Sh3pxd2a (SH3 and PX domains 2A)
- Siglec15 (sialic acid binding Ig-like lectin 15)
- Slc4a2 (solute carrier family 4 (anion exchanger), member 2)
- Slc9b2 (solute carrier family 9, subfamily B (NHA2, cation proton antiporter 2), member 2)
- Snx10 (sorting nexin 10)
- Spi1 (Spi-1 proto-oncogene)
- Src (src proto-oncogene, non-receptor tyrosine kinase)
- Stac2 (SH3 and cysteine rich domain 2)
- Tcirg1 (T cell, immune regulator 1, ATPase, H+ transporting, lysosomal V0 protein A3)
- Tcta (T cell leukemia translocation altered gene)
- Tfe3 (transcription factor E3)
- Tfrc (transferrin receptor)
- Tgfb1 (transforming growth factor, beta 1)
- Tjp2 (tight junction protein 2)
- Tm4sf19 (transmembrane 4 L six family member 19)
- Tmem178 (transmembrane protein 178)
- Tmem64 (transmembrane protein 64)
- Tnf (tumor necrosis factor)
- Tnfaip6 (tumor necrosis factor alpha induced protein 6)
- Tnfrsf11a (tumor necrosis factor receptor superfamily, member 11a, NFKB activator)
- Tnfrsf11b (tumor necrosis factor receptor superfamily, member 11b (osteoprotegerin))
- Tnfsf11 (tumor necrosis factor (ligand) superfamily, member 11)
- Tob2 (transducer of ERBB2, 2)
- Traf6 (TNF receptor-associated factor 6)
- Trem2 (triggering receptor expressed on myeloid cells 2)
- Trf (transferrin)
- Tyrobp (TYRO protein tyrosine kinase binding protein)
- Ubash3b (ubiquitin associated and SH3 domain containing, B)
- Zbtb7a (zinc finger and BTB domain containing 7a)

Set: GOBP_OSTEOCLAST_DIFFERENTIATION
osteoclast differentiation
Exact source: GO:0030316
